GO term: phosphatidylinositol phosphate phosphatase activity
Species: Xenopus tropicalis
Database: Gene Ontology annotations
Description: Catalysis of the reaction: phosphatidylinositol phosphate(n) + H2O = phosphatidylinositol phosphate(n-1) + phosphate. This reaction is the removal of a phosphate group from a phosphatidylinositol phosphate.
Identifier: GO:0052866
Synonyms: phosphoinositide phosphatase activity
Parent terms: is a phosphatase activity
Child terms with annotated genes: phosphatidylinositol bisphosphate phosphatase activity (27); phosphatidylinositol trisphosphate phosphatase activity (12); phosphatidylinositol phosphate 5-phosphatase activity (19); phosphatidylinositol phosphate 4-phosphatase activity (6); phosphatidylinositol monophosphate phosphatase activity (12)
Aspect: molecular function
Evidence codes: IEA electronic annotation

Genes annotated directly (3):
- synj2 (synaptojanin 2): enables, IEA
- mtmr1 (myotubularin related protein 1): enables, IEA
- mtmr7 (myotubularin related protein 7): enables, IEA

Further genes annotated to more specific terms (32):
emilin2 fig4 inpp4a inpp4b inpp5b inpp5d inpp5e inpp5f inpp5j inpp5k inppl1a inppl1b LOC101731958 LOC101734556 LOC101734627 LOC101735025 LOC116409534 mtm1 mtmr14 mtmr2 mtmr3 mtmr4 mtmr6 ocrl pip4p1
pip4p2 pten ptpmt1 sacm1l sec16a synj1 tpte2
